Set: GOBP_VASCULAR_ASSOCIATED_SMOOTH_MUSCLE_CELL_APOPTOTIC_PROCESS
Species: Mus musculus
Database: MSigDB 2026.2.Mm, GO biological process
Description: vascular associated smooth muscle cell apoptotic process
Exact source: GO:1905288

Members (14):
Adcy10 Atf4 Cftr Dnmt1 E2f3 Grp Igf1 Mfn2 Pdcd4 Pparg Prnp Slc7a5 Sod2 Stk4
